Gene set: increased heart rate
Species: Mus musculus (genes given as human orthologs)
Database: Harmonizome dataset MPO Gene-Phenotype Associations
Description: A rapid heartrate that exceeds the range of the normal resting heartrate for age. (Human Phenotype Ontology, HP_0001649)
Link: http://www.informatics.jax.org/searches/Phat.cgi?id=MP:0002626
Set type: phenotype
Association: gene-phenotype associations from phenotyping studies of knockout mice
Measurement: association by various assays depending on phenotype

Genes (58):
- SLC6A2 (solute carrier family 6 member 2)
- SP4 (Sp4 transcription factor)
- SFRP2 (secreted frizzled related protein 2)
- GNAI2 (G protein subunit alpha i2)
- NPPA (natriuretic peptide A)
- MGP (matrix Gla protein)
- ASPH (aspartate beta-hydroxylase)
- SPP1 (secreted phosphoprotein 1)
- IER3 (immediate early response 3)
- CASQ2 (calsequestrin 2)
- ROCK1 (Rho associated coiled-coil containing protein kinase 1)
- SLC4A7 (solute carrier family 4 member 7)
- GJA5 (gap junction protein alpha 5)
- RYR2 (ryanodine receptor 2)
- PNPLA2 (patatin like domain 2, triacylglycerol lipase)
- SLC4A1 (solute carrier family 4 member 1 (Diego blood group))
- PDC (phosducin)
- REN (renin)
- GJA1 (gap junction protein alpha 1)
- MCHR1 (melanin concentrating hormone receptor 1)
- TBX5 (T-box transcription factor 5)
- ADORA2B (adenosine A2b receptor)
- ADRA2A (adrenoceptor alpha 2A)
- THRA (thyroid hormone receptor alpha)
- JUP (junction plakoglobin)
- ARL6 (ARF like GTPase 6)
- KCNJ3 (potassium inwardly rectifying channel subfamily J member 3)
- SOX4 (SRY-box transcription factor 4)
- PTGER1 (prostaglandin E receptor 1)
- HCRT (hypocretin neuropeptide precursor)
- NOS1 (nitric oxide synthase 1)
- RNLS (renalase, FAD dependent amine oxidase)
- CYP19A1 (cytochrome P450 family 19 subfamily A member 1)
- CACNA1B (calcium voltage-gated channel subunit alpha1 B)
- VAV3 (vav guanine nucleotide exchange factor 3)
- ADCY10 (adenylate cyclase 10)
- TPH1 (tryptophan hydroxylase 1)
- UBE3B (ubiquitin protein ligase E3B)
- ARRB1 (arrestin beta 1)
- CD47 (CD47 molecule)
- RAPGEF4 (Rap guanine nucleotide exchange factor 4)
- BBS1 (Bardet-Biedl syndrome 1)
- LHX1 (LIM homeobox 1)
- THRB (thyroid hormone receptor beta)
- MTA1 (metastasis associated 1)
- SCN5A (sodium voltage-gated channel alpha subunit 5)
- HIF1AN (hypoxia inducible factor 1 subunit alpha inhibitor)
- VAV2 (vav guanine nucleotide exchange factor 2)
- FKBP1B (FKBP prolyl isomerase 1B)
- EGFR (epidermal growth factor receptor)
- DRD2 (dopamine receptor D2)
- CALCB (calcitonin related polypeptide beta)
- RGS5 (regulator of G protein signaling 5)
- KCNE3 (potassium voltage-gated channel subfamily E regulatory subunit 3)
- NOS3 (nitric oxide synthase 3)
- ADORA2A (adenosine A2a receptor)
- ACE (angiotensin I converting enzyme)
- MPV17 (mitochondrial inner membrane protein MPV17)
